Organism: Mus musculus
Source: DIANA-TarBase v9

Targets supported by HITS-CLIP (5):
- Glg1 (golgi apparatus protein 1)
- Ssb (small RNA binding exonuclease protection factor La)
- Ercc1 (excision repair cross-complementing rodent repair deficiency, complementation group 1)
- Arl6ip1 (ADP-ribosylation factor-like 6 interacting protein 1)
- Taf4 (TATA-box binding protein associated factor 4)

microRNA: mmu-miR-466h-5p
